Organism: Homo sapiens
Source: Harmonizome dataset GO Cellular Component Annotations 2015
Set type: cellular component

Genes (82):
ACTB, ACTL6A, ATXN7L3, BRD1, BRD8, BRPF1, BRPF3, CREBBP, DMAP1, DR1, ELP1, ELP2, ELP3, ELP4, ENY2, EP300, EP400, EPC1, EPC2, HCFC1, ING3, ING4, ING5, JADE1, JADE2,
JADE3, KANSL1, KANSL1L, KANSL2, KANSL3, KAT14, KAT2A, KAT2B, KAT5, KAT6A, KAT6B, KAT7, KAT8, MAP3K7, MBIP, MCRS1, MEAF6, MORF4L1, MRGBP, MSL1, MSL2, MSL3, OGT, PHF20, POLE3,
POLE4, RUVBL1, RUVBL2, SAP130, SGF29, SUPT20H, SUPT20HL2, SUPT3H, SUPT7L, TADA1, TADA2A, TADA2B, TADA3, TAF10, TAF12, TAF2, TAF4, TAF5, TAF5L, TAF6, TAF6L, TAF7, TAF9, TAF9B, TRRAP,
UBAP2L, USP22, USP51, WDR5, YEATS2, YEATS4, ZZZ3

Gene list: histone acetyltransferase complex
A protein complex that possesses histone acetyltransferase activity. (Gene Ontology, GO_0000123)
Link: http://amigo.geneontology.org/amigo/term/GO:0000123
